microRNA set: AUCCUUU
Species: Mus musculus
Database: miEAA, miRBase Seed family mature

microRNAs (1):
- mmu-miR-501-5p
